Organism: Mus musculus
Source: Alliance of Genome Resources disease annotations
Evidence codes: IEA electronic annotation; TAS traceable author statement

Associated genes (24):
- Aars1 (alanyl-tRNA synthetase 1): implicated via orthology, IEA based on ALA1 (Sce)
- Aars2 (alanyl-tRNA synthetase 2, mitochondrial): implicated via orthology, IEA based on ALA1 (Sce)
- Angptl2 (angiopoietin-like 2): implicated, TAS (Tg(Krt14-Angptl2)1Yo) PMID:22281496
- Ccr2 (C-C motif chemokine receptor 2): marker via orthology, IEA based on CCR2 (Hsa)
- Cd36 (CD36 molecule): marker via orthology, IEA based on CD36 (Hsa)
- Cd40 (CD40 antigen): marker via orthology, IEA based on CD40 (Hsa)
- Cd40lg (CD40 ligand): marker via orthology, IEA based on CD40LG (Hsa)
- Cx3cl1 (C-X3-C motif chemokine ligand 1): marker via orthology, IEA based on CX3CL1 (Hsa)
- Fas (Fas cell surface death receptor): marker via orthology, IEA based on FAS (Hsa)
- H2-Aa (histocompatibility 2, class II antigen A, alpha): implicated via orthology, IEA based on HLA-DQA1 (Hsa)
- Hgf (hepatocyte growth factor): marker via orthology, IEA based on HGF (Hsa)
- Ifng (interferon gamma): marker via orthology, IEA based on IFNG (Hsa)
- Il18 (interleukin 18): marker via orthology, IEA based on IL18 (Hsa)
- Il4 (interleukin 4): marker via orthology, IEA based on IL4 (Hsa)
- Mbl2 (mannose-binding lectin (protein C) 2): implicated via orthology, IEA based on MBL2 (Hsa)
- Mmp9 (matrix metallopeptidase 9): marker via orthology, IEA based on MMP9 (Hsa)
- Pms1 (PMS1 homolog 1, mismatch repair system component): implicated via orthology, IEA based on PMS1 (Hsa)
- Robo1 (roundabout guidance receptor 1): marker via orthology, IEA based on ROBO1 (Hsa)
- Slit2 (slit guidance ligand 2): marker via orthology, IEA based on SLIT2 (Hsa)
- Stat4 (signal transducer and activator of transcription 4): implicated via orthology, IEA based on STAT4 (Hsa)
- Thbd (thrombomodulin): marker via orthology, IEA based on THBD (Hsa)
- Tlr2 (toll-like receptor 2): marker via orthology, IEA based on TLR2 (Hsa)
- Tlr4 (toll-like receptor 4): marker via orthology, IEA based on TLR4 (Hsa)
- Tlr9 (toll-like receptor 9): marker via orthology, IEA based on TLR9 (Hsa)

Further genes annotated to more specific terms (27):
- Gstm3 (glutathione S-transferase, mu 3)
- H2-T23 (histocompatibility 2, T region locus 23)
- H2-Q10 (histocompatibility 2, Q region locus 10)
- Cfb (complement factor B)
- H2-Q1 (histocompatibility 2, Q region locus 1)
- H2-M3 (histocompatibility 2, M region locus 3)
- H2-M10.1 (histocompatibility 2, M region locus 10.1)
- Gstm6 (glutathione S-transferase, mu 6)
- C3 (complement component 3)
- H2-K1 (histocompatibility 2, K1, K region)
- Havcr2 (hepatitis A virus cellular receptor 2)
- H2-Q6 (histocompatibility 2, Q region locus 6)
- H2-Q8 (histocompatibility 2, Q region locus 8)
- Vdr (vitamin D (1,25-dihydroxyvitamin D3) receptor)
- Otulin (OTU deubiquitinase with linear linkage specificity)
- Gstm2 (glutathione S-transferase, mu 2)
- H2-L (histocompatibility 2, D region locus L)
- Gstm1 (glutathione S-transferase, mu 1)
- Lta (lymphotoxin A)
- H2-Q7 (histocompatibility 2, Q region locus 7)
- H2-Q4 (histocompatibility 2, Q region locus 4)
- H2-Q2 (histocompatibility 2, Q region locus 2)
- H2-M10.2 (histocompatibility 2, M region locus 10.2)
- H2-M10.4 (histocompatibility 2, M region locus 10.4)
- Tnf (tumor necrosis factor)
- H2-M2 (histocompatibility 2, M region locus 2)
- H2-D1 (histocompatibility 2, D region locus 1)

Disease: dermatomyositis
A myositis that results in inflammation located in muscle or located in skin where a skin rash is often seen prior to the onset of muscle weakness. The disease may result from either a viral infection or an autoimmune reaction.
Identifier: DOID:10223
Synonyms: dermatopolymyositis; polymyositis-dermatomyositis; polymyositis with skin involvement
Parent terms: is a polymyositis; is a skin disease; is a connective tissue disease
Child terms with annotated genes: panniculitis (27)
